Set: CTCF_H54_hg19_1 (part 3 of 3)
Species: Homo sapiens
Database: Harmonizome dataset ENCODE Transcription Factor Binding Site Profiles
Set type: transcription factor binding site profile
Association: gene-transcription factor binding site profile associations by binding of transcription factor near transcription start site of gene in cell line
Measurement: transcription factor DNA-binding by ChIP-seq

Genes, continued:
PRELID1, PRELID2, PREP, PRH1-PRR4, PRICKLE1, PRICKLE2, PRICKLE3, PRICKLE4, PRIM2, PRIMA1, PRIMPOL, PRKAA1, PRKAB1, PRKAB2, PRKACB, PRKAG1, PRKAR2B, PRKCA, PRKCD, PRKCE, PRKCG, PRKCH, PRKCQ, PRKCSH, PRKD1,
PRKX, PRLHR, PRLR, PRMT1, PRMT2, PRMT2IP, PRMT3, PRMT5, PRND, PRNP, PRNT, PROB1, PROKR1, PROS1, PROX1, PRP4K, PRPF18, PRPF38A, PRPF38B, PRPF4, PRPF40A, PRPF40B, PRPF6, PRPH, PRPH2,
PRPS1, PRR14, PRR14L, PRR16, PRR23B, PRR23C, PRR5, PRRC2C, PRRX1, PRSS12, PRSS23, PRSS27, PRSS30P, PRSS33, PRSS35, PRSS38, PRSS42P, PRSS48, PRSS50, PRSS56, PRTFDC1, PRTG, PRUNE1, PRXL2C, PSCA,
PSD3, PSEN2, PSENEN, PSG1, PSG10P, PSG11, PSG2, PSG3, PSG4, PSG5, PSG6, PSG7, PSG8, PSG9, PSMA1, PSMA7, PSMB10, PSMB2, PSMB4, PSMB7, PSMC3IP, PSMC4, PSMC5, PSMD1, PSMD11,
PSMD14, PSMD3, PSMD6, PSMD9, PSMF1, PSMG2, PSMG3, PSORS1C2, PSRC1, PSTK, PSTPIP2, PTBP2, PTBP3, PTCD2, PTDSS2, PTGDS, PTGES2, PTGR1, PTGR3, PTGS2, PTH1R, PTH2, PTH2R, PTHLH, PTK2,
PTK6, PTMA, PTMS, PTP4A1, PTP4A2, PTPN11, PTPN13, PTPN14, PTPN18, PTPN6, PTPN9, PTPRA, PTPRCAP, PTPRD, PTPRE, PTPRF, PTPRK, PTPRM, PTPRN, PTPRS, PTPRT, PTPRU, PTRHD1, PTS, PUDP,
PUM2, PURA, PURG, PUS7L, PUSL1, PVR, PVRIG, PWWP2B, PXDC1, PXDN, PXDNL, PXK, PXN, PXT1, PXYLP1, PYCARD, PYGB, PYGL, PYGO1, PYGO2, PYM1, PYROXD1, QDPR, QPCT, QPCTL,
QRFP, QRICH1, QSER1, QTMAN, QTRT1, R3HCC1, R3HDM1, RAB11A, RAB11FIP2, RAB11FIP3, RAB12, RAB13, RAB14, RAB18, RAB1A, RAB1B, RAB21, RAB23, RAB24, RAB27A, RAB27B, RAB2B, RAB31, RAB32, RAB33B,
RAB34, RAB39B, RAB3A, RAB3IP, RAB4A, RAB5IF, RAB6A, RAB8A, RAB8B, RAB9A, RABAC1, RABGEF1, RABGGTA, RABIF, RAC3, RAD1, RAD21L1, RAD51D, RAD51L3-RFFL, RAD52, RAD54L, RAD9B, RADIL, RAET1E, RAI1,
RAI14, RALA, RALB, RALBP1, RALGAPA1, RALGAPB, RALGDS, RALGPS2, RAMP1, RAN, RANBP1, RANBP10, RANBP9, RANGAP1, RAP2B, RAP2C, RAPGEF3, RAPGEF6, RAPH1, RARS1, RASAL1, RASAL2, RASD1, RASGEF1A, RASGEF1B,
RASGEF1C, RASGRP1, RASGRP2, RASIP1, RASL11A, RASSF3, RASSF5, RASSF8, RAVER2, RB1CC1, RBBP5, RBBP6, RBCK1, RBFA, RBIS, RBL1, RBM10, RBM15, RBM15B, RBM17, RBM19, RBM22, RBM24, RBM25, RBM26,
RBM26-AS1, RBM3, RBM39, RBM43, RBM45, RBM46, RBM47, RBM48, RBM4B, RBM7, RBM8A, RBMS3, RBPJ, RBPJL, RCAN2, RCC2, RCCD1, RCOR1, RCOR2, RCOR3, RCVRN, RDH10, RDH5, RECK, REEP4,
REEP5, RELCH, RELN, RELT, REPS1, RERG, RESF1, RET, RETREG2, REV1, REX1BD, REXO1, REXO2, RFESD, RFFL, RFK, RFPL2, RFPL3, RFTN1, RFX7, RFXAP, RGCC, RGL2, RGMA, RGMB,
RGPD5, RGPD6, RGPD8, RGS10, RGS20, RGS3, RGS4, RGS7BP, RGS9, RHCG, RHEB, RHEBL1, RHOB, RHOBTB3, RHOC, RHOF, RHOG, RHOJ, RHOQ, RHOT1, RHOT2, RHOV, RICTOR, RIF1, RIGI,
RILP, RILPL1, RILPL2, RIMS1, RIMS3, RIN1, RIN2, RIN3, RINT1, RIOK1, RIOX2, RIPK4, RIPOR2, RIPOR3, RIT1, RLF, RLIM, RMDN1, RMI1, RMND5B, RMRP, RNASE7, RNASEH2B, RND2, RND3,
RNF122, RNF123, RNF126, RNF138P1, RNF139, RNF141, RNF144A, RNF146, RNF150, RNF152, RNF182, RNF2, RNF207, RNF214, RNF215, RNF216, RNF216P1, RNF217-AS1, RNF220, RNF224, RNF24, RNF38, RNF39, RNF43, RNF7,
RNLS, RNMT, RNPEP, RNU12, RNU4ATAC, RNU5D-1, RNU5E-1, ROBO2, ROBO3, ROBO4, ROM1, ROMO1, ROR1, ROR2, RORC, RP9, RP9P, RPAP2, RPAP3, RPF1, RPGR, RPIA, RPL10, RPL10A, RPL10L,
RPL11, RPL15, RPL18A, RPL22L1, RPL23AP82, RPL24, RPL26, RPL26L1, RPL27, RPL32, RPL32P3, RPL35, RPL36, RPL36A, RPL36A-HNRNPH2, RPL36AL, RPL38, RPL39, RPL39L, RPL41, RPL5, RPL7, RPL9, RPLP0, RPLP2,
RPN2, RPP14, RPP25L, RPP30, RPP40, RPRM, RPRML, RPS14, RPS15, RPS17, RPS19, RPS19BP1, RPS2, RPS20, RPS26, RPS27L, RPS28, RPS29, RPS3A, RPS4X, RPS6KA1, RPS6KA2, RPS6KA5, RPSA, RPUSD2,
RRAD, RRAGA, RRAGB, RRBP1, RREB1, RRM2, RRN3P1, RRN3P3, RRP1, RRP9, RRS1, RSAD1, RSBN1L, RSF1, RSKR, RSL24D1, RSPH1, RSPH3, RSPH4A, RSPH6A, RSPO2, RSRC1, RSRP1, RTCB, RTL10,
RTL5, RTL8A, RTL8B, RTL8C, RTL9, RTN1, RTN4, RTN4R, RTN4RL1, RTN4RL2, RTP3, RUBCN, RUBCNL, RUFY2, RUFY4, RUMY1, RUNDC1, RUSC1-AS1, RUSC2, RUVBL2, RWDD1, RWDD3, RWDD4, RXFP3, RXRA,
RYR3, S100A1, S100A14, S100A3, S1PR1, S1PR5, SAA3P, SAAL1, SACK1D, SACM1L, SAE1, SALL4, SAMD1, SAMD10, SAMD11, SAMD15, SAMD3, SAMD4A, SAMD4B, SAMD5, SAMTOR, SARAF, SARS2, SAT1, SATB2,
SATL1, SAXO2, SAXO4, SAXO5, SAXO6, SBDS, SBDSP1, SBF1, SCAF11, SCAF4, SCAF8, SCAI, SCAMP1, SCAMP3, SCAND1, SCAP, SCARA5, SCARF2, SCARNA11, SCARNA16, SCARNA2, SCARNA20, SCG2, SCGB1C1, SCGB2A1,
SCGB2A2, SCML2, SCN2A, SCN3A, SCN5A, SCN8A, SCN9A, SCNN1A, SCNN1G, SCO1, SCO2, SCRIB, SCRN2, SCUBE2, SCX, SDC1, SDC2, SDF2L1, SDF4, SDHA, SDHAF1, SDHAF2, SDHAF3, SDHAP2, SDHC,
SDHD, SDK1, SDK2, SEC13, SEC14L1, SEC14L5, SEC22C, SEC24B, SEC24B-AS1, SEC31A, SEC31B, SEC61A2, SEC62, SECISBP2, SECISBP2L, SEH1L, SEL1L3, SELENOM, SELENON, SELENOS, SELL, SEMA3A, SEMA3C, SEMA3E, SEMA3F,
SEMA3G, SEMA4C, SEMA5A, SEMA5B, SEMA6A, SEMA6B, SENP3, SENP3-EIF4A1, SENP7, SEPHS2, SEPT5-GP1BB, SEPTIN11, SEPTIN2, SEPTIN4, SEPTIN6, SEPTIN7, SEPTIN9, SERF2, SERHL2, SERINC3, SERP1, SERPINA7, SERPINB1, SERPIND1, SERPINE1,
SERPINE2, SERTAD1, SERTAD2, SERTAD3, SERTAD4, SERTAD4-AS1, SESN1, SETBP1, SETD1A, SETD2, SETD7, SETDB1, SETDB2, SEZ6L2, SF3A2, SF3A3, SFI1, SFMBT2, SFN, SFR1, SFRP4, SFT2D3, SFTPA1, SFTPA2, SFXN2,
SFXN4, SGCE, SGCZ, SGF29, SGK1, SGMS1, SGMS2, SGO2, SGPL1, SGPP1, SGSM2, SGTA, SH2B1, SH2B3, SH2D3A, SH2D4A, SH2D5, SH3BGR, SH3BGRL3, SH3BP5L, SH3GL1, SH3GL3, SH3GLB1, SH3GLB2, SH3KBP1,
SH3PXD2A, SH3PXD2B, SH3RF1, SH3RF3, SH3YL1, SHB, SHBG, SHC4, SHISA3, SHISA7, SHISAL1, SHLD2P3, SHOC2, SHOX2, SHROOM1, SHROOM3, SHTN1, SIAH2, SIDT1, SIGLEC17P, SIGLECL1, SIK1, SIK2, SIK3, SIKE1,
SIPA1, SIRT1, SIRT4, SIRT5, SIX1, SIX5, SKI, SKIC3, SKIC8, SKIL, SLC10A3, SLC11A2, SLC12A2, SLC12A3, SLC12A5, SLC12A9, SLC14A1, SLC14A2, SLC16A1, SLC16A14, SLC16A2, SLC16A6, SLC16A9, SLC17A5, SLC18A1,
SLC18B1, SLC19A1, SLC19A2, SLC1A2, SLC1A4, SLC20A1, SLC20A2, SLC22A11, SLC22A17, SLC22A23, SLC22A25, SLC22A4, SLC23A3, SLC25A1, SLC25A10, SLC25A15, SLC25A17, SLC25A19, SLC25A22, SLC25A23, SLC25A24, SLC25A30, SLC25A33, SLC25A36, SLC25A37,
SLC25A38, SLC25A4, SLC25A40, SLC25A42, SLC25A44, SLC25A45, SLC25A48, SLC25A5, SLC25A5-AS1, SLC25A51, SLC26A2, SLC26A4, SLC26A5, SLC26A6, SLC27A2, SLC27A4, SLC28A2, SLC29A3, SLC2A13, SLC2A4, SLC2A4RG, SLC2A7, SLC2A8, SLC30A1, SLC30A10,
SLC30A4, SLC30A5, SLC30A9, SLC31A2, SLC32A1, SLC33A2, SLC34A1, SLC35A5, SLC35B1, SLC35B2, SLC35B4, SLC35E2A, SLC35E2B, SLC35E4, SLC35F1, SLC35G2, SLC36A1, SLC37A2, SLC37A4, SLC38A1, SLC38A10, SLC38A11, SLC38A2, SLC38A4, SLC39A1,
SLC39A10, SLC39A13, SLC39A14, SLC39A8, SLC43A2, SLC44A1, SLC44A3, SLC46A3, SLC48A1, SLC4A1, SLC4A1AP, SLC4A2, SLC4A8, SLC4A9, SLC52A3, SLC5A10, SLC5A3, SLC5A5, SLC60A1, SLC60A2, SLC61A1, SLC66A1LP, SLC6A10P, SLC6A17, SLC6A4,
SLC6A6, SLC6A8, SLC6A9, SLC7A2, SLC7A6, SLC7A7, SLC9A1, SLC9A4, SLC9A5, SLC9A7, SLC9C1, SLC9D1, SLCO3A1, SLFN11, SLFN12, SLFNL1, SLIRP, SLIRP-OT1, SLIT2, SLIT3, SLITRK1, SLITRK2, SLITRK3, SLITRK5, SLITRK6,
SLTM, SLX1A, SLX1A-SULT1A3, SLX1B, SLX1B-SULT1A4, SMAD1, SMAD2, SMAD4, SMAD7, SMAGP, SMARCA1, SMARCC2, SMARCD1, SMCO4, SMCP, SMCR5, SMG7, SMG7-AS1, SMIM12, SMIM13, SMIM19, SMIM29, SMIM3, SMIM45, SMIM5,
SMIM7, SMIM8, SMNDC1, SMOC1, SMPD2, SMPD4, SMPDL3A, SMPX, SMS, SMTN, SMTNL2, SMYD3, SMYD5, SNAI1, SNAI2, SNAI3, SNAPC4, SNAPC5, SNAR-A1, SNAR-A10, SNAR-A11, SNAR-A12, SNAR-A13, SNAR-A14, SNAR-A2,
SNAR-A3, SNAR-A4, SNAR-A5, SNAR-A6, SNAR-A7, SNAR-A8, SNAR-A9, SNAR-B1, SNAR-B2, SNAR-C3, SNAR-C4, SNAR-D, SNAR-E, SNAR-F, SNAR-G1, SNAR-G2, SNAR-H, SNAR-I, SNHG11, SNHG12, SNHG20, SNHG7, SNHG9, SNORA10, SNORA13,
SNORA14A, SNORA16A, SNORA17A, SNORA17B, SNORA24, SNORA37, SNORA44, SNORA52, SNORA6, SNORA61, SNORA64, SNORA70, SNORA71D, SNORA71E, SNORA78, SNORA7A, SNORA80B, SNORA84, SNORC, SNORD111B, SNORD124, SNORD126, SNORD139, SNORD15A, SNORD1C,
SNORD36A, SNORD36C, SNORD54, SNORD60, SNORD83A, SNORD95, SNORD96A, SNRK, SNRNP25, SNRNP40, SNRPC, SNRPD1, SNRPD2, SNRPE, SNRPF, SNRPG, SNTA1, SNTG1, SNUPN, SNW1, SNX1, SNX10, SNX13, SNX14, SNX15,
SNX16, SNX17, SNX18, SNX19, SNX2, SNX25, SNX29P1, SNX30, SNX33, SNX7, SOAT1, SOCS1, SOCS2, SOCS3, SOCS4, SOCS5, SOD2, SOD3, SOFU1, SOHLH1, SORCS2, SORCS3, SORL1, SORT1, SOS1,
SOS2, SOST, SOX12, SOX13, SOX18, SOX2, SOX21, SOX9, SP1, SP8, SP9, SPACDR, SPAG1, SPAG16, SPAG17, SPAG4, SPAG8, SPAG9, SPART-AS1, SPAST, SPATA17, SPATA20, SPATA24, SPATA2L, SPATA31C1,
SPATA31C2, SPATA31E1, SPATA6, SPATA6L, SPATS2, SPDL1, SPDYA, SPECC1, SPECC1L, SPEF1, SPEF2, SPEG, SPG11, SPG7, SPHK1, SPICE1, SPIDR, SPIN1, SPIN2A, SPIN2B, SPINK13, SPINK2, SPMIP4, SPMIP8, SPNS1,
SPO11, SPOCD1, SPOCK1, SPOCK3, SPOP, SPP1, SPR, SPRED1, SPRR1B, SPRY1, SPRY2, SPRY4, SPRYD4, SPRYD7, SPSB2, SPSB4, SPTB, SPTBN1, SPTBN5, SPTLC2, SPTLC3, SPTSSB, SQOR, SRBD1, SRCIN1,
SRD5A3, SREK1IP1, SRF, SRFBP1, SRGAP1, SRGAP3, SRP54, SRP9, SRPK2, SRPK3, SRPX, SRRM3, SRRM4, SRSF10, SRSF3, SRSF4, SRSF7, SRSF8, SRSF9, SRXN1, SS18L1, SSBP1, SSBP3, SSBP4, SSH2,
SSNA1, SSRP1, SSTR5, SSU72, SSX2IP, SSX5, ST13, ST3GAL5, ST6GAL1, ST6GALNAC2, ST6GALNAC4, ST6GALNAC5, ST8SIA1, ST8SIA6, STAG1, STAG2, STAG3L1, STAG3L2, STAG3L3, STAM2, STAMBP, STAMBPL1, STARD10, STARD8, STAT3,
STAT6, STAU2, STBD1, STEAP1, STEAP1B, STEAP2, STIM1, STIM2, STING1, STIP1, STK10, STK11, STK17A, STK25, STK3, STK32A, STK32B, STK38, STK38L, STK39, STK4, STKLD1, STMP1, STOML1, STOX1,
STPG1, STPG2, STRA13, STRA8, STRADB, STRBP, STRIP2, STT3B, STUB1, STUM, STX10, STX11, STX16, STX16-NPEPL1, STX1B, STX2, STX3, STX6, STX8, STXBP3, STXBP4, STYK1, SUB1, SUCO, SUDS3,
SUFU, SUGCT, SUGT1, SUGT1P3, SULF2, SULT6B1, SUMF2, SUN5, SUOX, SUPT3H, SUPT7L, SURF1, SURF2, SURF4, SUSD2, SUSD4, SUSD6, SUV39H2, SV2B, SVBP, SVIL, SVIP, SWAP70, SYAP1, SYCE3,
SYCP2L, SYK, SYMPK, SYN1, SYN3, SYNE2, SYNGAP1, SYNGR1, SYNJ2, SYNM, SYNPO2, SYNRG, SYPL1, SYS1, SYS1-DBNDD2, SYT1, SYT12, SYT14, SYT17, SYT7, SYT8, SYTL2, SYTL4, TAB1, TAB2,
TACR1, TACR3, TADA1, TADA2B, TAF10, TAF12, TAF15, TAF1B, TAF1C, TAF3, TAF6L, TAF7, TAFA2, TAFA3, TAFA5, TAGLN, TALDO1, TAMM41, TANC1, TANGO2, TANGO6, TARBP1, TARBP2, TARS3, TAS1R1,
TAS2R38, TASOR2, TATDN1, TATDN3, TBC1D1, TBC1D10A, TBC1D10B, TBC1D14, TBC1D19, TBC1D2, TBC1D20, TBC1D21, TBC1D24, TBC1D25, TBC1D2B, TBC1D32, TBC1D4, TBC1D7, TBC1D8, TBC1D9, TBC1D9B, TBR1, TBX1, TBX10, TBX2,
TBX21, TBX3, TBX6, TCAF1, TCAF2, TCAM1P, TCAP, TCEA2, TCEAL1, TCERG1, TCF12, TCF7L1, TCFL5, TCHP, TCN1, TCN2, TCP11, TCP11L2, TCTN3, TDG, TDP1, TDP2, TDRD12, TDRD3, TDRD7,
TDRKH, TEAD2, TECTA, TEDC1, TEF, TEKT4, TELO2, TEN1, TEN1-CDK3, TENM4, TENT4A, TENT5A, TERC, TERF2, TESC, TESK1, TEX19, TEX22, TEX26, TEX261, TEX264, TEX35, TEX55, TFAM, TFAP2C,
TFAP4, TFE3, TFEB, TFG, TFPI2, TGFA, TGFB1, TGFB1I1, TGFB3, TGFBI, TGFBR2, TGM2, TH, THADA, THAP10, THAP11, THAP12, THAP2, THAP5, THAP8, THAP9, THBD, THBS1, THBS3, THEM4,
THEM6, THOC1, THOC2, THOC5, THRA, THRAP3, THRB, THSD1P1, THSD7A, THUMPD1, TIAM1, TICAM2, TIFA, TIGD1, TIGD2, TIGD4, TIGD6, TIMCC, TIMM13, TIMM22, TIMM23, TIMM44, TIMM8B, TINCR, TINF2,
TIPARP, TIPARP-AS1, TIPE2, TIPRL, TJP1, TJP2, TK1, TK2, TLCD1, TLCD3B, TLCD4-RWDD3, TLCD5, TLE1, TLE3, TLE4, TLE5, TLL2, TLN1, TLN2, TLR10, TLR3, TLR5, TLR6, TLR9, TM2D3,
TM4SF18, TM7SF2, TM7SF3, TMBIM1, TMBIM4, TMBIM6, TMC4, TMC6, TMC7, TMCC2, TMCC3, TMCO1, TMCO4, TMCO6, TMED10, TMED3, TMED8, TMEFF1, TMEFF2, TMEM102, TMEM105, TMEM106A, TMEM106B, TMEM106C, TMEM109,
TMEM114, TMEM116, TMEM121, TMEM121B, TMEM123, TMEM127, TMEM128, TMEM131L, TMEM132A, TMEM134, TMEM140, TMEM141, TMEM144, TMEM145, TMEM150C, TMEM158, TMEM161A, TMEM165, TMEM167B, TMEM168, TMEM170A, TMEM175, TMEM179B, TMEM18, TMEM184A,
TMEM185A, TMEM185B, TMEM192, TMEM200B, TMEM201, TMEM205, TMEM208, TMEM216, TMEM219, TMEM221, TMEM229B, TMEM230, TMEM232, TMEM237, TMEM242, TMEM243, TMEM244, TMEM250, TMEM255A, TMEM259, TMEM260, TMEM263, TMEM266, TMEM267, TMEM268,
TMEM272, TMEM31, TMEM35B, TMEM38A, TMEM38B, TMEM39B, TMEM41A, TMEM41B, TMEM43, TMEM44, TMEM50A, TMEM50B, TMEM51, TMEM51-AS1, TMEM60, TMEM63A, TMEM63B, TMEM64, TMEM65, TMEM74B, TMEM80, TMEM82, TMEM92, TMEM95, TMOD1,
TMOD4, TMPO, TMPRSS13, TMPRSS9, TMSB15A, TMSB15B, TMT1B, TMTC1, TMTC2, TMTC4, TMX1, TMX4, TNFAIP1, TNFAIP3, TNFAIP8, TNFAIP8L2-SCNM1, TNFRSF10A, TNFRSF10A-DT, TNFRSF10C, TNFRSF11A, TNFRSF12A, TNFRSF13C, TNFRSF14, TNFRSF19, TNFRSF21,
TNFRSF25, TNFSF13B, TNIK, TNIP2, TNNI2, TNNT2, TNNT3, TNR, TNS1, TNS2, TNS3, TOGARAM1, TOLLIP, TOM1, TOM1L1, TOM1L2, TOMM20L, TOMM22, TOMM40L, TOMM6, TOMM7, TONSL, TOP1P1, TOP2A, TOPBP1,
TOPORS, TOR1AIP1, TOR2A, TOX, TOX4, TP53, TP53BP1, TP53BP2, TP53I11, TP53I13, TP53I3, TP53INP2, TPBG, TPD52L1, TPD52L2, TPGS1, TPGS2, TPH2, TPI1, TPM1, TPM4, TPMT, TPPP3, TPR, TPRA1,
TPST1, TPT1, TPTE2P1, TPTE2P6, TPX2, TRA2B, TRABD2A, TRADD, TRAF3IP2, TRAF4, TRAF6, TRAK2, TRAM1, TRAM2, TRANK1, TRAPPC1, TRAPPC10, TRAPPC11, TRAPPC12, TRAPPC2L, TRAPPC3, TRAPPC5, TRAPPC6A, TRAPPC8, TRDMT1,
TREML4, TRERF1, TREX1, TRIB1, TRIB2, TRIM13, TRIM14, TRIM16, TRIM3, TRIM37, TRIM4, TRIM45, TRIM46, TRIM47, TRIM5, TRIM52, TRIM54, TRIM59, TRIM65, TRIM67, TRIM7, TRIM8, TRIM9, TRIO, TRIOBP,
TRIP10, TRIP4, TRIP6, TRIR, TRMO, TRMT112, TRMT2A, TRPC1, TRPC3, TRPC4, TRPC4AP, TRPC7, TRPM5, TRPT1, TRPV2, TRRAP, TSC2, TSC22D2, TSC22D3, TSC22D4, TSEN2, TSEN34, TSEN54, TSFM, TSGA10,
TSHR, TSKS, TSLIG3A, TSLIG3B, TSLIG3C, TSLP, TSNAXIP1, TSPAN12, TSPAN15, TSPAN16, TSPAN17, TSPAN2, TSPAN33, TSPAN5, TSPAN6, TSPOAP1, TSPYL1, TSPYL6, TSR1, TSR2, TSSC4, TTC13, TTC14, TTC19, TTC21B,
TTC22, TTC28-AS1, TTC3, TTC31, TTC33, TTC5, TTC7A, TTC7B, TTC9B, TTLL1, TTLL11, TTLL12, TTLL3, TTLL4, TTPAL, TTYH1, TTYH2, TUBA1B, TUBB2A, TUBB4B, TUBBP5, TUBE1, TUBGCP2, TUBGCP3, TUBGCP4,
TUFM, TUT4, TWF1, TWF2, TWIST1, TWIST2, TWSG1, TXNDC16, TXNDC9, TXNL4A, TXNRD2, TXNRD3, TYRO3, TYSND1, TYW1, TYW1B, TYW2, TYW3, TYW5, U2AF1, U2AF1L4, U2AF2, UACA, UBA6, UBAC1,
UBAC2, UBAC2-AS1, UBALD1, UBB, UBC, UBE2A, UBE2E3, UBE2F, UBE2F-SCLY, UBE2G1, UBE2G2, UBE2H, UBE2L6, UBE2O, UBE2Q1, UBE2Q2P1, UBE2T, UBE2W, UBE2Z, UBE3A, UBE3D, UBE4B, UBFD1, UBIAD1, UBL7,
UBP1, UBQLN1, UBQLN2, UBQLN4, UBR2, UBR5, UBR7, UBTD2, UBTF, UBXN1, UBXN2B, UBXN4, UCHL3, UCK1, UCK2, UCKL1, UCN2, UFD1, UFSP2, UGCG, UGP2, UGT1A3, UGT1A5, UGT2B15, UGT2B17,
UIMC1, ULBP2, ULBP3, ULK2, ULK3, UMODL1-AS1, UNC13B, UNC13D, UNC45A, UNC5B, UNC5C, UNC5CL, UNK, UNKL, UPF1, UPF3A, UPK2, UPP1, UQCC2, UQCC4, UQCR11, UQCRB, UQCRC1, UQCRH, UQCRQ,
URB1, URB1-DT, URI1, URM1, USB1, USF2, USF3, USH1G, USO1, USP12, USP13, USP15, USP2, USP22, USP25, USP27X, USP3, USP38, USP4, USP42, USP43, USP47, USP48, USP51, USP53,
USPL1, UST, UTP14C, UTP23, UTP25, UTP3, UTP6, UVSSA, VAMP4, VANGL1, VASH2, VASP, VAV1, VAV2, VBP1, VCAN, VCF2, VCL, VCP, VDR, VEGFA, VEGFD, VEZF1, VEZT, VGLL2,
VGLL3, VIPAS39, VIRMA, VIT, VKORC1, VLDLR, VMA22, VMO1, VN1R2, VNN1, VNN3P, VOPP1, VPS13A, VPS13C, VPS13D, VPS18, VPS25, VPS26A, VPS29, VPS35, VPS35L, VPS36, VPS37A, VPS37D, VPS41,
VPS45, VPS4A, VPS8, VSIG10L, VSIR, VSTM2B, VSTM2L, VSTM4, VTA1, VTI1A, VTI1B, VTRNA1-2, VWA2, VWCE, VWDE, WAPL, WARS1, WARS2, WAS, WASF1, WASF3, WASL, WBP2, WBP4, WDFY2,
WDFY3, WDFY3-AS2, WDHD1, WDR18, WDR19, WDR20, WDR25, WDR26, WDR3, WDR31, WDR33, WDR38, WDR41, WDR44, WDR5, WDR54, WDR6, WDR62, WDR7, WDR70, WDR73, WDR74, WDR75, WDR82, WDR88,
WDR89, WDR90, WDR91, WDR97, WFDC10A, WFDC2, WFDC6, WFDC9, WHAMM, WHAMMP2, WHAMMP3, WHRN, WIF1, WIPF1, WIPF2, WNK1, WNT1, WNT10B, WNT11, WNT2B, WNT3A, WNT4, WNT5A, WNT7A, WNT7B,
WNT9A, WNT9B, WRAP73, WRN, WRNIP1, WSCD1, WSCD2, WT1, WT1-AS, WWC1, WWC2, WWC2-AS2, WWC3, WWOX, XCL1, XCL2, XDH, XKR5, XKR6, XKR8, XKR9, XPNPEP3, XPR1, XRCC5, XRN2,
XTBD1, XXYLT1, XYLB, YAF2, YARS2, YBEY, YDJC, YIPF6, YJU2, YKT6, YLPM1, YME1L1, YOD1, YPEL2, YPEL5, YTHDC2, YTHDF1, YTHDF2, YWHAG, YY1, ZAR1L, ZBBX, ZBED1, ZBED11, ZBED3,
ZBED5, ZBTB11, ZBTB17, ZBTB2, ZBTB21, ZBTB33, ZBTB34, ZBTB39, ZBTB45, ZBTB47, ZBTB7B, ZC3H10, ZC3H12C, ZC3H12D, ZC3H13, ZC3H6, ZC3H7A, ZC3H7B, ZCCHC17, ZCCHC18, ZCCHC4, ZCCHC8, ZCCHC9, ZDHHC1, ZDHHC13,
ZDHHC14, ZDHHC16, ZDHHC18, ZDHHC2, ZDHHC22, ZDHHC5, ZDHHC6, ZDHHC8, ZDHHC8BP, ZEB1, ZEB1-AS1, ZEB2, ZEB2-AS1, ZFAND4, ZFAND5, ZFAND6, ZFC3H1, ZFHX3, ZFP14, ZFP30, ZFP36L1, ZFP36L2, ZFP42, ZFP62, ZFP64,
ZFP69B, ZFP91, ZFP91-CNTF, ZFPM1, ZFTA, ZFTRAF1, ZFX, ZFYVE16, ZFYVE28, ZFYVE9, ZGPAT, ZGRF1, ZHX1, ZHX1-C8orf76, ZHX2, ZMIZ1, ZMYM2, ZMYM3, ZMYM5, ZMYND10, ZNF112, ZNF114, ZNF134, ZNF142, ZNF180,
ZNF184, ZNF185, ZNF197, ZNF20, ZNF205, ZNF211, ZNF212, ZNF219, ZNF221, ZNF23, ZNF234, ZNF236, ZNF25, ZNF250, ZNF251, ZNF256, ZNF266, ZNF268, ZNF274, ZNF280B, ZNF280C, ZNF281, ZNF282, ZNF284, ZNF3,
ZNF319, ZNF322, ZNF326, ZNF337, ZNF34, ZNF341, ZNF346, ZNF354A, ZNF354B, ZNF365, ZNF383, ZNF385D, ZNF398, ZNF416, ZNF417, ZNF425, ZNF438, ZNF440, ZNF442, ZNF443, ZNF449, ZNF45, ZNF460, ZNF462, ZNF469,
ZNF48, ZNF487, ZNF490, ZNF491, ZNF503, ZNF503-AS1, ZNF503-AS2, ZNF507, ZNF511, ZNF518A, ZNF525, ZNF548, ZNF551, ZNF554, ZNF555, ZNF559, ZNF559-ZNF177, ZNF564, ZNF566, ZNF568, ZNF576, ZNF580, ZNF582, ZNF584, ZNF585A,
ZNF589, ZNF593, ZNF594, ZNF607, ZNF608, ZNF611, ZNF613, ZNF616, ZNF620, ZNF621, ZNF638, ZNF639, ZNF649, ZNF664, ZNF664-RFLNA, ZNF670, ZNF670-ZNF695, ZNF674, ZNF675, ZNF684, ZNF687, ZNF69, ZNF691, ZNF692, ZNF7,
ZNF70, ZNF700, ZNF702P, ZNF703, ZNF706, ZNF746, ZNF747, ZNF75D, ZNF763, ZNF765, ZNF767P, ZNF768, ZNF772, ZNF775, ZNF777, ZNF778, ZNF780A, ZNF783, ZNF785, ZNF786, ZNF788P, ZNF791, ZNF799, ZNF804A, ZNF808,
ZNF814, ZNF821, ZNF827, ZNF829, ZNF833P, ZNF836, ZNF843, ZNF878, ZNHIT1, ZNHIT2, ZNHIT6, ZNRD2, ZNRF1, ZNRF2, ZNRF2P1, ZNRF2P2, ZPBP, ZRANB2, ZRANB3, ZSCAN10, ZSCAN12, ZSCAN2, ZSCAN20, ZSCAN21, ZSCAN23,
ZSCAN25, ZSCAN29, ZSCAN5B, ZSWIM2, ZSWIM4, ZSWIM5, ZSWIM6, ZSWIM7, ZW10, ZXDA, ZXDB, ZXDC, ZYG11A, ZYX, ZZZ3
